Organism: Homo sapiens
Source: Probes & Drugs

Targets (6):
- MAP4K2 (mitogen-activated protein kinase kinase kinase kinase 2): biochemical pActivity 6.24
- CDK8 (cyclin dependent kinase 8): biochemical pActivity 6.89
- CDK19 (cyclin dependent kinase 19): biochemical pActivity 7.23; cellular pActivity 6.79
- HASPIN (histone H3 associated protein kinase): biochemical pActivity 5.77
- CCNC (cyclin C): biochemical pActivity 8.46
- CDK1 (cyclin dependent kinase 1): cellular pActivity 6.28

Compound: Senexin B
